Organism: Aspergillus nidulans FGSC A4
Source: Gene Ontology annotations
Aspect: molecular function
Evidence codes: IBA biological aspect of ancestor; IEA electronic annotation

Genes annotated directly (2):
- ANIA_00816 (transcription initiation factor IIA large subunit): enables, IBA
- toa2: enables, IEA

GO term: RNA polymerase II core promoter sequence-specific DNA binding
Binding to a DNA sequence that is part of the core promoter of a RNA polymerase II-transcribed gene.
Identifier: GO:0000979
Parent terms: is a RNA polymerase II transcription regulatory region sequence-specific DNA binding; is a core promoter sequence-specific DNA binding
